Organism: Macaca mulatta
Source: Gene Ontology annotations
Aspect: molecular function
Evidence codes: IBA biological aspect of ancestor; IEA electronic annotation

Genes annotated directly (3):
- CLIP2 (CAP-Gly domain containing linker protein 2): enables, IBA; IEA
- MAPRE1: enables, IBA; IEA
- MAPRE2: enables, IBA; IEA

Genes annotated directly: enables, IEA (8):
- NUMA1 (nuclear mitotic apparatus protein 1)
- KIF18A (kinesin family member 18A)
- KNSTRN (kinetochore localized astrin (SPAG5) binding protein)
- CKAP5 (cytoskeleton associated protein 5)
- APC (APC regulator of WNT signaling pathway)
- CLASP2 (cytoplasmic linker associated protein 2)
- MAPRE3
- KIF2C (kinesin family member 2C)

Genes annotated directly: enables, IBA (4):
CLIP1, CLIP3, CLIP4, TBCB

GO term: microtubule plus-end binding
Binding to the plus end of a microtubule.
Identifier: GO:0051010
Parent terms: is a microtubule binding
